Relations of Homo sapiens ERC1 in curated interaction databases, through Pathway Commons

ERC1 interacts with ACTB (IntAct/BioGRID) [PMID 26496610]; ACTR3 (BioGRID) [PMID 34079125]; ADPRS (BioGRID) [PMID 26344197]; AGPS (BioGRID) [PMID 34079125]; AGR2 (BioGRID) [PMID 30575818]; AKT2 (IntAct/BioGRID) [PMID 32707033]; AMOT (BioGRID) [PMID 34079125]; ANAPC2 (BioGRID) [PMID 34079125]; ANLN (BioGRID) [PMID 31586073]; APEX1 (BioGRID) [PMID 28986522]; APP (BioGRID) [PMID 21832049]; ATF2 (BIND) [PMID 15546613]; ATG16L1 (BioGRID) [PMID 33961781]; ATP6V0D1 (BioGRID) [PMID 22939629]; ATRX (BioGRID) [PMID 34162889]; BAP1 (BioGRID) [PMID 35446349]; BCL6 (BIND) [PMID 15531890]; BICD1 (BioGRID) [PMID 28718761]; BICD2 (BioGRID) [PMID 28718761]; BMX (IntAct/BioGRID) [PMID 32707033]; BRCA1 (BioGRID) [PMID 26831064]; CAPZB (BioGRID) [PMID 35271311]; CBY2 (IntAct/BioGRID) [PMID 28514442, 33961781]; CDH1 (BioGRID) [PMID 25468996]; CDK19 (IntAct/BioGRID) [PMID 23602568, 32707033].
ERC1 interacts with CDK20 (IntAct/BioGRID) [PMID 23602568]; CDK7 (IntAct/BioGRID) [PMID 32707033]; CEBPB (BioGRID) [PMID 35831314]; CEP104 (IntAct/BioGRID) [PMID 26638075]; CEP112 (BioGRID) [PMID 33961781]; CEP128 (IntAct/BioGRID) [PMID 26638075]; CEP135 (IntAct/BioGRID) [PMID 26496610, 26638075]; CEP152 (IntAct/BioGRID) [PMID 26638075]; CEP162 (IntAct/BioGRID) [PMID 26638075]; CEP89 (IntAct/BioGRID) [PMID 26638075]; CFTR (IntAct) [PMID 36012204]; CHST15 (IntAct/BioGRID) [PMID 26496610]; CHUK (BioGRID) [PMID 15218148]; CIT (BioGRID) [PMID 31586073]; CNTRL (IntAct/BioGRID) [PMID 26638075]; CREBBP (BIND) [PMID 15616580]; CRLF3 (BioGRID) [PMID 35831314]; CUL3 (IntAct/BioGRID) [PMID 21145461]; CYLD (BioGRID) [PMID 31762063]; CYP2C9 (BioGRID) [PMID 34079125]; DCTN2 (BioGRID) [PMID 34079125]; DES (BioGRID) [PMID 33961781]; DISC1 (IntAct) [PMID 31413325]; DLST (BioGRID) [PMID 35831314]; DNAJC5 (IntAct/BioGRID) [PMID 29997244].
ERC1 interacts with DUSP1 (IntAct/BioGRID) [PMID 31980649]; DVL2 (IntAct/BioGRID) [PMID 26496610, 34299191]; DYNC1I2 (BioGRID) [PMID 28718761]; DYRK1A (IntAct/BioGRID) [PMID 31024071, 35914814]; E2F1 (BIND) [PMID 11799066, 11799067]; E2F4 (BIND) [PMID 11799066, 11799067, 15525513, 15782160]; EFTUD2 (BioGRID) [PMID 28515276]; ELP3 (BIND) [PMID 15616580]; ERC2 (BioGRID) [PMID 22939629]; ERGIC2 (BioGRID) [PMID 34079125]; EWSR1 (BioGRID) [PMID 24999758]; EYA4 (IntAct/BioGRID) [PMID 27880917]; FBF1 (IntAct/BioGRID) [PMID 26638075]; FGFR4 (IntAct/BioGRID) [PMID 35384245]; FHIP1A (IntAct) [PMID 34882091]; FHIP1B (IntAct) [PMID 34882091]; FHIP2A (IntAct) [PMID 34882091]; FLCN (BioGRID) [PMID 28656962]; FOXO3 (BIND) [PMID 15084260]; FTL (BioGRID) [PMID 33961781]; GBF1 (BioGRID) [PMID 31519766]; GFOD1 (IntAct/BioGRID) [PMID 26186194, 28514442, 33961781]; GOLGA1 (BioGRID) [PMID 34079125]; GSK3A (BioGRID) [PMID 36779422]; GSK3B (BioGRID) [PMID 36779422].
ERC1 interacts with H3-3A (BIND) [PMID 15616580]; H3-3B (BIND) [PMID 15616580]; H3-4 (BIND) [PMID 16025112]; H4C1 (BIND) [PMID 15616580]; H4C11 (BIND) [PMID 15616580]; H4C12 (BIND) [PMID 15616580]; H4C13 (BIND) [PMID 15616580]; H4C14 (BIND) [PMID 15616580]; H4C15 (BIND) [PMID 15616580]; H4C16 (BIND) [PMID 15616580]; H4C2 (BIND) [PMID 15616580]; H4C3 (BIND) [PMID 15616580]; H4C4 (BIND) [PMID 15616580]; H4C5 (BIND) [PMID 15616580]; H4C6 (BIND) [PMID 15616580]; H4C8 (BIND) [PMID 15616580]; H4C9 (BIND) [PMID 15616580]; HDAC1 (BioGRID) [PMID 34709266]; IKBKB (BioGRID) [PMID 15218148, 20932476]; IKBKG (BioGRID) [PMID 15218148, 20932476]; IMPDH2 (BioGRID) [PMID 34079125]; ING1 (BioGRID) [PMID 33961781]; INSYN1 (BioGRID) [PMID 33961781]; ITSN2 (BioGRID) [PMID 22558309]; JUN (BIND) [PMID 15546613].
ERC1 interacts with KBTBD7 (IntAct/BioGRID) [PMID 20562859, 28514442, 33961781]; KDM1A (BioGRID) [PMID 34079125, 34709266]; KIF14 (BioGRID) [PMID 31586073]; KIF23 (IntAct/BioGRID) [PMID 26496610]; KMT2A (BIND) [PMID 15960974]; KRT18 (BioGRID) [PMID 34079125]; KRT19 (BioGRID) [PMID 34079125]; KRT37 (BioGRID) [PMID 33961781]; KRT38 (BioGRID) [PMID 33961781]; KRT8 (BioGRID) [PMID 34079125]; LATS2 (BioGRID) [PMID 24255178]; LMBR1L (BioGRID) [PMID 31073040]; LNX1 (BioGRID) [PMID 29121065]; LRRK1 (IntAct/BioGRID) [PMID 32707033]; MACROD1 (BioGRID) [PMID 25735744]; MAP2K7 (IntAct/BioGRID) [PMID 32707033]; MAP3K10 (IntAct/BioGRID) [PMID 32707033]; MAP3K7 (BioGRID) [PMID 20932476]; MAPK15 (IntAct/BioGRID) [PMID 32707033]; MAPK4 (IntAct/BioGRID) [PMID 23602568, 32707033]; MAPRE1 (IntAct/BioGRID) [PMID 26496610, 35271311]; MAPT (IntAct) [PMID 35063084]; MED4 (IntAct/BioGRID) [PMID 25281560]; MFAP4 (BioGRID) [PMID 33961781]; MICAL3 (IntAct) [PMID 27528609].
ERC1 interacts with MKRN3 (BioGRID) [PMID 32460013]; MYC (BIND/IntAct/BioGRID) [PMID 12857727, 21150319]; MYO6 (IntAct/BioGRID) [PMID 29467281]; NAA40 (BioGRID) [PMID 33916271]; NANOG (BioGRID) [PMID 26687479]; NCBP1 (BioGRID) [PMID 22939629]; NCOR1 (BIND) [PMID 15531890]; NCOR2 (BIND) [PMID 15531890]; NDC80 (BioGRID) [PMID 34079125]; NEFM (BioGRID) [PMID 34079125]; NFKBIA (BIND/BioGRID) [PMID 15218148]; NHLRC2 (BioGRID) [PMID 26472760]; NIN (IntAct/BioGRID) [PMID 26638075, 28718761]; NINL (IntAct/BioGRID) [PMID 26638075]; NR4A1 (IntAct) [PMID 20195357]; NUP62 (BioGRID) [PMID 33961781]; OCRL (IntAct) [PMID 25107275]; ODF2 (IntAct) [PMID 35709258]; OFD1 (IntAct/BioGRID) [PMID 26638075, 27173435]; PAN2 (BioGRID) [PMID 23398456]; PARP2 (IntAct) [PMID 21812934]; PAWR (BioGRID) [PMID 35831314]; PCGF1 (BioGRID) [PMID 26687479]; PCM1 (IntAct/BioGRID) [PMID 26638075, 34079125]; PEX14 (BioGRID) [PMID 34079125].
ERC1 interacts with PFN1 (BioGRID) [PMID 34079125]; PHB1 (IntAct) [PMID 20195357]; PHF21A (BioGRID) [PMID 34709266]; PIPSL (BioGRID) [PMID 33961781]; PITX1 (BIND) [PMID 15960973]; PLEKHA4 (BioGRID) [PMID 31091453]; POU5F1 (BioGRID) [PMID 26687479]; PPFIA1 (HPRD) [PMID 12923177]; PPP1R21 (IntAct/BioGRID) [PMID 26496610]; PRKN (BioGRID) [PMID 35987950]; PXN (BioGRID) [PMID 34079125]; PYCARD (BioGRID) [PMID 35831314]; RAB6A (BIND/BioGRID/HPRD) [PMID 11929610]; RAB6B (BioGRID/HPRD) [PMID 11929610]; RABGGTA (BioGRID) [PMID 35831314]; RACGAP1 (IntAct/BioGRID) [PMID 26496610]; RAD23A (BioGRID) [PMID 19013454]; RASSF8 (IntAct/BioGRID) [PMID 30021884]; RBL2 (BIND) [PMID 15525513]; RCOR1 (BioGRID) [PMID 34709266]; RET (BioGRID) [PMID 26638075, 34079125]; RIMS1 (HPRD) [PMID 12391317]; RPS6KA4 (IntAct/BioGRID) [PMID 32707033]; RYBP (IntAct) [PMID 34316702]; SASS6 (IntAct/BioGRID) [PMID 26638075].
ERC1 interacts with SCLT1 (IntAct/BioGRID) [PMID 26638075]; SDCCAG8 (IntAct) [PMID 27224062]; SEC62 (BioGRID) [PMID 32788342]; SEPTIN10 (BioGRID) [PMID 34079125]; SERF2 (BioGRID) [PMID 33961781]; SGK3 (IntAct/BioGRID) [PMID 32707033]; SH3KBP1 (BioGRID) [PMID 19531213]; SLC16A6 (IntAct/BioGRID) [PMID 26496610]; SMAD2 (IntAct) [PMID 20195357]; SMARCA4 (BIND) [PMID 15616580]; SMARCA5 (BIND) [PMID 15616580]; SMURF1 (BioGRID) [PMID 34662580]; SNX2 (BioGRID) [PMID 26344197]; SP1 (BIND) [PMID 15550242]; SRPK2 (BioGRID) [PMID 26167880]; SSRP1 (BIND) [PMID 15616580]; STAT5A (BIND) [PMID 15735688]; STAU1 (BioGRID) [PMID 36232890]; STK4 (IntAct/BioGRID) [PMID 23455922]; SYNE3 (BioGRID) [PMID 34079125]; TBC1D23 (BioGRID) [PMID 35831314]; TBC1D32 (BioGRID) [PMID 32060556]; TMOD1 (BioGRID) [PMID 34079125]; TP53 (BIND) [PMID 15735750, 15897882, 16009130]; TRIM25 (BioGRID) [PMID 29117863].
ERC1 interacts with TRIM33 (BioGRID) [PMID 31753913]; TRIM67 (BioGRID) [PMID 36215168]; TSHB (IntAct/BioGRID) [PMID 28514442, 33961781]; TWF2 (IntAct/BioGRID) [PMID 17353931]; UBA5 (BioGRID) [PMID 35831314]; UBC (IntAct) [PMID 26496610]; ULK1 (IntAct/BioGRID) [PMID 32707033]; ULK4 (IntAct/BioGRID) [PMID 32707033]; VIRMA (BioGRID) [PMID 29507755]; VPS26A (BioGRID) [PMID 35831314]; VPS33A (BioGRID) [PMID 29778605]; VPS35 (BioGRID) [PMID 35831314]; WDR4 (BioGRID) [PMID 22939629]; XIAP (BioGRID) [PMID 20932476]; YWHAB (IntAct/BioGRID) [PMID 28514442, 33961781, 35271311, 36931259]; YWHAE (BioGRID) [PMID 35271311]; YWHAG (IntAct/BioGRID/HPRD) [PMID 15324660, 17353931, 28514442, 33961781, 35271311, 36931259]; YWHAH (IntAct/BioGRID) [PMID 28514442, 33961781, 36931259]; YWHAQ (IntAct/BioGRID) [PMID 28514442, 33961781, 36931259]; YWHAZ (IntAct/BioGRID) [PMID 36931259]; ZRANB1 (BioGRID) [PMID 35944360].
ERC1 is in a complex with CHUK (CORUM) [PMID 15218148]; IKBKB (CORUM) [PMID 15218148]; IKBKG (CORUM) [PMID 15218148].